Organism: Homo sapiens
Source: Enrichr library Jensen COMPARTMENTS
Set type: proteins located in a subcellular compartment
Resource: http://compartments.jensenlab.org/

Genes (24):
- ATXN7 (ataxin 7)
- ATXN7L3 (ataxin 7 like 3)
- CETN3 (centrin 3)
- CHD1 (chromodomain helicase DNA binding protein 1)
- ENY2 (ENY2 transcription and export complex 2 subunit)
- H2AC18 (H2A clustered histone 18)
- H2AC20 (H2A clustered histone 20)
- H2AZ1 (H2A.Z variant histone 1)
- H2BC21 (H2B clustered histone 21)
- KAT2B (lysine acetyltransferase 2B)
- NCBP1 (nuclear cap binding protein subunit 1)
- SETD1A (SET domain containing 1A, histone lysine methyltransferase)
- SGF29 (SAGA complex associated factor 29)
- SIRT1 (sirtuin 1)
- TADA3 (transcriptional adaptor 3)
- TERF1 (telomeric repeat binding factor 1)
- USP22 (ubiquitin specific peptidase 22)
- USP51 (ubiquitin specific peptidase 51)
- ZNF436 (zinc finger protein 436)
- ZNF44 (zinc finger protein 44)
- ZNF501 (zinc finger protein 501)
- ZNF569 (zinc finger protein 569)
- ZNF629 (zinc finger protein 629)
- ZNF763 (zinc finger protein 763)

Set: DUBm complex
